# TG(14:0/22:5(7Z,10Z,13Z,16Z,19Z)/22:2(13Z,16Z))

Organism: Homo sapiens
Source: Harmonizome dataset HMDB Metabolites of Enzymes
Set type: metabolite
Association: protein-metabolite associations by manual literature curation
Measurement: association by literature curation

Genes (34):
APOA1, APOA4, APOA5, APOB, APOC3, APOE, CD36, CEL, CES1, CETP, CPT1A, CPT1B, CPT2, DGAT1, DGAT2, LIPA, LIPC, LIPE, LIPF, LIPG, LPL, MGLL, MOGAT1, MOGAT2, MOGAT3,
MTTP, P4HB, PLB1, PNLIP, PNLIPRP1, PNLIPRP2, PNPLA3, PNPLA4, SLC27A1

Link: http://www.hmdb.ca/metabolites/HMDB42891
